DDX21 (DExD-box helicase 21)
Homo sapiens, TFLink, small- and large-scale evidence

Targets (3223):
AAAS, AAK1, AAMP, AAR2, ABCB8, ABCC5, ABCD4, ABCF2, ABI1, ABLIM2, ABRAXAS2, ABT1, ACAD8, ACADVL, ACBD5, ACBD6, ACLY, ACOT13, ACOX3, ACP2, ACP6, ACSF3, ACTB, ACTR10, ACTR1A,
ACTR3B, ACTR8, ADAM22, ADAT1, ADAT2, ADAT3, ADCK1, ADGRE3, ADGRF3, ADIPOR2, ADO, ADPGK, ADPRHL1, ADPRM, ADPRS, ADRM1, ADSL, ADSS2, AFG1L, AFTPH, AGAP1, AGBL3, AGFG1, AGPS, AHCTF1,
AHCY, AHCYL1, AHCYL2, AHDC1, AHSA1, AIDA, AIMP1, AIRIM, AK6, AK9, AKAP17A, AKAP3, AKAP8, AKIRIN2, AKT1S1, ALDH5A1, ALG1, ALG10, ALG10B, ALG12, ALG14, ALG2, ALG3, ALG8, ALG9,
ALKBH1, ALKBH3, ALKBH4, ALKBH8, ALYREF, AMBRA1, AMDHD2, AMMECR1L, AMN1, ANAPC11, ANAPC15, ANAPC2, ANAPC5, ANGEL2, ANKFY1, ANKIB1, ANKRD13A, ANKRD13B, ANKRD17, ANKRD24, ANKRD40, ANKRD49, ANKRD54, ANKS3, ANTKMT,
ANXA4, AP1AR, AP1M1, AP2B1, AP2M1, AP2S1, AP3S2, AP4B1, AP4E1, AP5S1, AP5Z1, APBA3, APH1A, API5, APLF, APPL2, AQR, ARAP1, ARF1, ARF4, ARFGAP1, ARFGEF2, ARFIP1, ARFIP2, ARFRP1,
ARHGAP1, ARHGAP11B, ARHGAP19, ARHGAP4, ARHGAP44, ARHGEF1, ARHGEF7, ARID3B, ARID4B, ARID5A, ARK2N, ARL14EP, ARL5B, ARL6, ARL6IP4, ARL6IP6, ARL8B, ARMC1, ARMC5, ARMC7, ARMH3, ARPC5L, ARPP19, ARSK, ARV1,
ASB13, ASB3, ASB6, ASCC2, ASPHD2, ASPSCR1, ASTE1, ASXL1, ATAD3A, ATAD3B, ATE1, ATF6, ATF6B, ATG101, ATG13, ATG14, ATG16L1, ATG4A, ATG4B, ATG4C, ATG5, ATL3, ATN1, ATP11C, ATP13A1,
ATP13A2, ATP13A4, ATP5F1A, ATP5F1D, ATP5MC1, ATP5MF, ATP5MF-PTCD1, ATP5MJ, ATP5PF, ATP5PO, ATP6AP1L, ATP6AP2, ATP6V0B, ATP6V0D1, ATP6V1D, ATP6V1F, ATP6V1G2, ATP6V1G2-DDX39B, ATP6V1H, ATPAF2, ATPSCKMT, ATR, ATRAID, ATXN1L, ATXN2,
ATXN2L, ATXN7L2, ATXN7L3B, AUNIP, AUP1, AURKA, AURKAIP1, AZI2, B3GALNT2, B3GALT6, B4GALT7, BABAM1, BACE1, BAD, BAG5, BAG6, BANF1, BANP, BAX, BBIP1, BBS10, BBS9, BCAP29, BCAS2, BCKDK,
BCORL1, BDH2, BECN1, BET1, BET1L, BFAR, BICD2, BIRC5, BIRC6, BIVM, BLOC1S5, BLOC1S5-TXNDC5, BLTP2, BLZF1, BMS1, BNIP1, BNIP2, BOD1, BOD1L1, BOLA1, BOLA3, BORCS7, BORCS7-ASMT, BORCS8, BRCA1,
BRD3, BRD3OS, BRD8, BRD9, BRF2, BRIX1, BRME1, BRMS1, BRMS1L, BROX, BRPF1, BRWD1, BTF3L4, BTRC, BUB1B, BUB3, BUD23, BUD31, BYSL, C10orf143, C12orf43, C12orf76, C15orf40, C16orf86, C16orf95,
C17orf75, C18orf21, C18orf32, C19orf44, C19orf47, C19orf48P, C19orf53, C19orf81, C1D, C1orf105, C1orf122, C1orf159, C1orf174, C1orf35, C1orf74, C1QBP, C2CD2L, C2CD3, C2CD5, C2orf42, C2orf68, C2orf76, C3orf38, C4orf46, C5orf22,
C5orf34, C5orf63, C6orf52, C6orf89, C7orf25, C8G, C8orf33, C8orf44, C8orf76, C9orf43, C9orf78, CAAP1, CACTIN, CACYBP, CALCOCO1, CALCOCO2, CALR3, CAMLG, CAND1, CANT1, CAP1, CAPG, CAPN10, CAPN15, CAPRIN1,
CAPZA1, CAPZB, CARD8, CARF, CARS1, CASP9, CASTOR2, CASTOR3P, CATSPERD, CATSPERG, CBFB, CBR4, CBX1, CC2D1A, CCAR2, CCDC107, CCDC117, CCDC124, CCDC126, CCDC137, CCDC142, CCDC146, CCDC150, CCDC157, CCDC163,
CCDC174, CCDC18, CCDC191, CCDC22, CCDC25, CCDC28A, CCDC28A-AS1, CCDC51, CCDC57, CCDC59, CCDC6, CCDC71, CCDC77, CCDC86, CCDC88A, CCDC9, CCDC90B, CCDC91, CCNC, CCND3, CCNJ, CCNL1, CCNL2, CCNT1, CCNT2,
CCP110, CCPG1, CCT3, CCT4, CCT5, CCT6B, CCT8, CCZ1, CCZ1B, CD2BP2, CD70, CD72, CDC123, CDC16, CDC23, CDC25A, CDC26, CDC34, CDC40, CDC45, CDC6, CDCA3, CDCA5, CDCA8, CDIN1,
CDIP1, CDIPT, CDK11A, CDK11B, CDK12, CDK19, CDK5, CDK5RAP1, CDK5RAP2, CDK8, CDK9, CDKL3, CDKN2C, CENPBD1P, CENPC, CENPL, CENPO, CENPP, CENPT, CENPX, CEP104, CEP128, CEP162, CEP170, CEP290,
CEP350, CEP57L1, CEP76, CERT1, CES2, CFAP298, CFAP298-TCP10L, CFAP410, CFAP52, CFAP61, CFAP96, CFAP99, CFDP1, CFL1, CGGBP1, CHAC2, CHCHD2, CHCHD3, CHCHD4, CHCHD5, CHCHD6, CHD1, CHD8, CHEK2, CHERP,
CHFR, CHM, CHMP1B, CHMP2A, CHMP2B, CHMP4B, CHMP6, CHRAC1, CHRNB1, CHSY1, CHTF8, CHUK, CIAO1, CIAO2A, CIAO2B, CIAO3, CIAPIN1, CIC, CIPC, CIRSR, CIZ1, CLASP1, CLDN12, CLDND1, CLEC16A,
CLHC1, CLINT1, CLK2, CLK3, CLN3, CLNS1A, CLP1, CLPB, CLPP, CLPTM1, CLPTM1L, CLPX, CLTC, CLUH, CMAS, CMSS1, CMTR1, CNIH4, CNOT1, CNOT11, CNOT2, CNOT4, CNOT7, CNOT8, CNPY2,
CNST, CNTD1, COA1, COA3, COA5, COA8, COASY, COG1, COG2, COG3, COG4, COG8, COMMD1, COMMD2, COMMD5, COMMD9, COPA, COPE, COPS2, COPS4, COPS5, COPS7A, COPS7B, COPS8, COPS9,
COQ10A, COQ4, COQ5, COQ7, COQ9, CORO7, COX14, COX15, COX16, COX17, COX19, COX4I1, COX7A2, COX7A2L, COX7B, COX7C, CPAP, CPEB3, CPEB4, CPOX, CPSF1, CPSF4, CPSF7, CRADD, CRAT,
CRBN, CREB3, CREBL2, CRELD2, CRK, CRLS1, CRNKL1, CRTC2, CRYZ, CRYZL1, CSAD, CSNK1G1, CSNK2A2, CSNK2B, CSPP1, CSRNP2, CSTF1, CSTF2, CSTF2T, CSTF3, CSTPP1, CTDP1, CTIF, CTNNBL1, CTNS,
CTR9, CTU1, CTU2, CUEDC2, CUL2, CUL4A, CUTC, CWC15, CWC22, CWC25, CWF19L1, CWF19L2, CXXC1, CYB561D1, CYB561D2, CYB5D1, CYB5D2, CYCS, CYLD, CYP20A1, CYP39A1, CYP46A1, CYREN, CYRIB, CYSRT1,
DAAM1, DAP3, DARS2, DAXX, DAZAP1, DBI, DCAF1, DCAF13, DCAF17, DCAF6, DCAF8, DCAKD, DCLRE1B, DCP1A, DCTN2, DCTN5, DCUN1D2, DCUN1D4, DDA1, DDB1, DDX1, DDX18, DDX19A, DDX21, DDX23,
DDX25, DDX31, DDX41, DDX46, DDX47, DDX49, DDX51, DDX55, DEDD, DENND1A, DENND6B, DERL2, DERPC, DESI2, DET1, DFFA, DFFB, DGAT1, DGCR8, DGKZ, DGUOK, DHPS, DHRS1, DHX16, DHX30,
DHX33, DHX38, DHX57, DHX8, DIAPH1, DIDO1, DIMT1, DIS3, DIS3L2, DLAT, DLG4, DLL1, DLST, DMAP1, DMXL1, DNAAF19, DNAAF5, DNAAF8, DNAI7, DNAJA3, DNAJB12, DNAJB13, DNAJB6, DNAJC11, DNAJC12,
DNAJC14, DNAJC16, DNAJC17, DNAJC18, DNAJC19, DNAJC2, DNAJC24, DNAJC25, DNAJC25-GNG10, DNAJC30, DNAJC7, DNLZ, DNM1, DNM1L, DNM2, DOCK4, DOHH, DPAGT1, DPCD, DPF1, DPH1, DPH2, DPH3, DPH5, DPH6,
DPH7, DPM1, DPM2, DPM3, DPP8, DPP9, DPY19L4, DPYSL5, DQX1, DRC7, DRC9, DRG2, DROSHA, DSTYK, DTD1, DTD2, DTX2, DUS1L, DUS2, DUS3L, DUT, DXO, DYM, DYNC1H1, DYNC1I2,
DYNC1LI2, DYNC2I1, DYNC2I2, DYNC2LI1, DYRK4, DZANK1, E2F4, EBAG9, ECD, ECE2, ECH1, ECSIT, EDC4, EDEM2, EDEM3, EDF1, EED, EEF1AKMT3, EEF1AKMT4, EEF1AKMT4-ECE2, EEF1D, EEF2, EEFSEC, EFCAB14, EFCAB7,
EFEMP2, EFHB, EFTUD2, EHBP1, EHHADH, EHMT1, EHMT2, EI24, EIF1AD, EIF1B, EIF2A, EIF2AK1, EIF2B1, EIF2B3, EIF2B4, EIF2B5, EIF2D, EIF2S1, EIF2S2, EIF2S3, EIF3B, EIF3D, EIF3F, EIF3G, EIF3H,
EIF3K, EIF3L, EIF3M, EIF4E, EIF4E2, EIF4EBP1, EIF5B, EIF6, EIPR1, ELAC1, ELAC2, ELAVL1, ELK4, ELMOD3, ELOB, ELOC, ELP3, ELP6, EMC1, EMC3, EMC4, EMC7, EMC8, EME1, EME2,
EMG1, EML6, EMSY, ENDOV, ENKD1, ENOX2, ENPP3, ENTR1, ENTREP3, ENY2, EP400, EPN1, EPRS1, ERBB2, ERCC1, ERCC5, ERCC6L2, ERG28, ERH, ERI1, ERI3, ERLEC1, ERLIN2, ERO1B, ERP44,
ERVK3-1, ESCO2, ESF1, ESPL1, ESS2, ESYT1, ETF1, ETFDH, ETFRF1, EXD2, EXD3, EXO1, EXOC1, EXOC2, EXOC4, EXOC6B, EXOSC1, EXOSC2, EXOSC3, EXOSC4, EXT1, EZR, F8, FAAP100, FADD,
FADS2, FAF1, FAHD1, FAM114A2, FAM117A, FAM120B, FAM133B, FAM149B1, FAM162A, FAM168A, FAM174C, FAM185A, FAM187A, FAM193A, FAM193B, FAM222A, FAM228B, FAM234B, FAM32A, FAM53C, FAM81A, FAN1, FANCC, FANCD2, FANCG,
FANCM, FARSA, FASTKD1, FASTKD3, FASTKD4, FASTKD5, FAT1, FBF1, FBXL12, FBXL18, FBXL19, FBXL9P, FBXO15, FBXO22, FBXO28, FBXO31, FBXO38, FBXO45, FBXO46, FBXO48, FBXO9, FBXW11, FBXW2, FBXW5, FBXW7,
FBXW8, FBXW9, FCSK, FDPS, FDX2, FDXR, FEM1A, FEM1B, FEN1, FERRY3, FGD6, FGFR1, FHIT, FIBP, FIG4, FIRRM, FIS1, FIZ1, FKBP1A, FKBP3, FKBP4, FKTN, FMC1, FMNL2, FNTB,
FOXA3, FOXJ3, FOXO4, FOXRED1, FRA10AC1, FRG1, FRS3, FSAF1, FSD1, FTO, FTSJ1, FTSJ3, FUBP3, FUNDC2, FUZ, FYCO1, FYTTD1, FZR1, G6PC3, GAB1, GAB2, GABPA, GADD45GIP1, GAK, GALK2,
GALM, GAPVD1, GARNL3, GARS1, GATAD1, GATB, GATC, GBA1, GBA2, GCC2, GCDH, GDAP1, GEMIN6, GEMIN7, GEMIN8, GET3, GET4, GFER, GFI1B, GFM1, GFM2, GFUS, GGA1, GGA3, GGCX,
GGH, GGPS1, GHITM, GID4, GID8, GIN1, GIT2, GLI4, GLO1, GLOD4, GLRX5, GLT8D1, GMFB, GMPPA, GMPPB, GMPR2, GNAS, GNL1, GNPAT, GNPTG, GOLGA1, GOLGA3, GOLGA4, GOLGA5, GON4L,
GON7, GORAB, GORASP2, GOSR2, GPANK1, GPATCH4, GPBP1L1, GPD1L, GPKOW, GPLD1, GPR107, GPR108, GPR137, GPS1, GPS2, GPT2, GRK4, GRK5, GRPEL2, GRWD1, GSPT1, GSTA4, GSTCD, GSTZ1, GTF2A1,
GTF2E1, GTF2H3, GTF2H4, GTF2I, GTF3C2, GTF3C3, GTF3C4, GTF3C5, GTF3C6, GTPBP2, GTPBP3, GTPBP8, GTSE1, GUCD1, GUSB, H2BC4, H3-3A, HACD2, HACE1, HADHA, HADHB, HAGH, HARBI1, HARS1, HARS2,
HAUS6, HBP1, HBS1L, HCFC1, HCFC1R1, HDAC4, HDAC6, HDAC8, HDDC3, HDGF, HDHD5, HDLBP, HEATR1, HEATR6, HECTD3, HELQ, HEMK1, HERC3, HEXD, HEXIM2, HIBCH, HIF1AN, HIKESHI, HIPK1, HIRA,
HIRIP3, HM13, HMBOX1, HMG20A, HMGB1, HMGN4, HMGXB3, HMGXB4, HNRNPA2B1, HPS4, HS2ST1, HSBP1, HSCB, HSD11B1L, HSD17B4, HSD17B6, HSF2BP, HSP90B1, HSPA13, HSPA9, HSPB6, HSPB9, HSPBP1, HSPH1, HTATSF1,
HTD2, HTRA2, HUS1, HYCC2, IBA57, ICE1, IDH1, IDH3B, IER2, IFRD1, IFRD2, IFT172, IFT20, IFT70A, IFT70B, IFT74, IFTAP, IGHMBP2, IK, IL23A, ILF3, ILK, IMP4, IMPACT, INCENP,
ING3, ING4, INKA2, INO80, INO80B, INO80B-WBP1, INO80E, INPP5B, INPP5K, INSIG2, INTS1, INTS12, INTS14, INTS15, INTS4, INTS5, INTS9, INVS, IPO11, IPO13, IPO4, IPO7, IPO8, IPO9, IPPK,
IQANK1, IQCK, IQGAP3, IRAK1, IREB2, IRF2BP1, IRGQ, ISCA1, ISCU, ISG20L2, IST1, ISY1, ITCH, ITFG1, ITGB3BP, ITPR1, ITSN1, JARID2, JMJD4, JMJD6, JMJD7, JMJD8, JOSD2, JRK, JTB,
KANSL1, KANSL3, KARS1, KAT2A, KAT5, KAT7, KAT8, KATNAL1, KATNB1, KBTBD4, KBTBD6, KBTBD7, KBTBD8, KCNC3, KCNN3, KCTD10, KCTD17, KCTD21, KCTD5, KDM1A, KDM4D, KDM5A, KHDC4, KIAA0319L, KIAA0586,
KIAA0825, KIAA1143, KIAA1191, KIAA1328, KIAA1586, KIAA2013, KIF15, KIF20A, KIF3C, KIF9, KIFBP, KLC4, KLHDC10, KLHDC2, KLHDC3, KLHDC4, KLHL18, KLHL20, KLHL24, KLHL28, KLHL8, KLRG1, KMT2A, KMT2B, KMT2D,
KMT2E, KNOP1, KNSTRN, KPNA1, KPNA3, KPNA5, KPTN, KRABD3, KRIT1, KRR1, KRT10, KRT10-AS1, KSR1, KTN1, KYAT1, L3MBTL2, LAMP1, LAMTOR2, LAMTOR3, LAMTOR5, LARP4, LARS1, LARS2, LAS1L, LCMT1,
LCORL, LDAH, LEMD2, LETM1, LETMD1, LGMN, LHPP, LIG1, LIN37, LIN9, LIPT1, LLGL1, LMAN2, LMAN2L, LMBR1, LMBRD2, LMNA, LMNB2, LMTK3, LNP1, LONP1, LONP2, LPXN, LRGUK, LRPAP1,
LRPPRC, LRRC40, LRRC41, LRRC45, LRRC47, LRRC59, LRRC8A, LRRFIP2, LRSAM1, LRTOMT, LRWD1, LSG1, LSM10, LSM5, LTA4H, LTAP1, LTBR, LTN1, LTO1, LUC7L, LUC7L2, LYPD5, LYPLA2, LYRM7, LYSMD1,
LZIC, LZTR1, M6PR, MAD2L1BP, MADCAM1, MADD, MAF1, MAGOH, MAGOHB, MAIP1, MAN2C1, MANBAL, MANF, MAP1LC3B, MAP2K5, MAP2K6, MAP3K10, MAP3K11, MAP3K13, MAP3K7, MAP4K1, MAPK8IP3, MAPKAPK5, MARCHF5, MARK4,
MARS1, MASP2, MASTL, MATCAP2, MAU2, MAX, MAZ, MBD1, MBD3, MBD5, MBTPS2, MCAT, MCEE, MCM10, MCM3, MCM3AP, MCM8, MCMBP, MCOLN1, MCPH1, MCRIP2, MCRS1, MCTS1, MDH1, MDH2,
MDM4, MEA1, MECR, MED11, MED15, MED18, MED19, MED20, MED22, MED23, MED24, MED25, MED26, MED27, MED29, MED4, MED6, MED8, MEF2B, MEGF8, MEN1, MEPCE, METAP2, METTL1, METTL13,
METTL14, METTL15, METTL17, METTL18, METTL23, METTL25, METTL25B, METTL26, METTL2A, METTL3, METTL8, METTL9, MEX3A, MFAP3, MFF, MFN1, MFN2, MFSD11, MGAT1, MGME1, MGRN1, MGST3, MICOS13, MICU2, MIGA1,
MIMS1, MINDY1, MIPEP, MIS12, MISFA, MITD1, MITF, MIX23, MKKS, MKRN1, MKRN2, MKRN3, MKS1, MMACHC, MOCS3, MON1A, MON2, MORF4L1, MORN1, MORN2, MOSMO, MPC2, MPDU1, MPHOSPH10, MPI,
MPLKIP, MRE11, MRFAP1, MRFAP1L1, MRM3, MROH8, MRPL1, MRPL11, MRPL12, MRPL13, MRPL16, MRPL18, MRPL19, MRPL2, MRPL20, MRPL21, MRPL22, MRPL24, MRPL27, MRPL3, MRPL30, MRPL32, MRPL33, MRPL34, MRPL35,
MRPL36, MRPL38, MRPL39, MRPL40, MRPL42, MRPL43, MRPL44, MRPL46, MRPL47, MRPL48, MRPL50, MRPL52, MRPL53, MRPL54, MRPL58, MRPL9, MRPS10, MRPS11, MRPS15, MRPS16, MRPS18C, MRPS2, MRPS21, MRPS22, MRPS23,
MRPS25, MRPS26, MRPS28, MRPS31, MRPS33, MRPS34, MRPS7, MRTO4, MSL3, MST1, MTBP, MTERF4, MTF2, MTG1, MTIF2, MTLN, MTM1, MTMR2, MTMR4, MTMR9, MTOR, MTPN, MTR, MTRES1, MTRF1,
MTRF1L, MTRR, MTTP, MTX1, MTX2, MTX3, MUL1, MUTYH, MVB12A, MXI1, MYBBP1A, MYBL1, MYG1, MYL12B, MYL6B, MYO19, MYO1E, MYORG, MZF1, MZT2B, N4BP2L2, NAA15, NAA20, NAA38, NAA60,
NAALADL2, NABP2, NACA, NACC1, NAGPA, NARS1, NAT1, NAT10, NAXD, NBAS, NBR1, NCBP1, NCBP2, NCBP2AS2, NCBP3, NCDN, NCLN, NCOA3, NCOA5, NCSTN, NDC1, NDOR1, NDRG3, NDUFA10, NDUFA13,
NDUFA2, NDUFA3, NDUFA7, NDUFA9, NDUFAB1, NDUFAF1, NDUFAF5, NDUFAF6, NDUFAF8, NDUFB10, NDUFB2, NDUFB3, NDUFB5, NDUFB6, NDUFB7, NDUFC1, NDUFC2, NDUFC2-KCTD14, NDUFS2, NDUFS3, NDUFS4, NDUFS6, NDUFS7, NDUFV1, NEDD8,
NEDD8-MDP1, NEIL1, NEK11, NEK5, NELFA, NELFB, NELFE, NEURL4, NFATC2IP, NFATC3, NFE2L2, NFKB1, NFKBIB, NFKBIL1, NFS1, NFX1, NFXL1, NFYA, NFYB, NGDN, NHLRC3, NHP2, NICN1, NIF3L1, NIP7,
NIPSNAP2, NKAIN4, NKAP, NKAPD1, NKIRAS1, NKIRAS2, NME1, NME2, NME6, NME7, NMNAT1, NMT1, NOC4L, NOL10, NOL11, NOL12, NOL6, NOL7, NOL8, NOLC1, NOM1, NOP14, NOP53, NOP58, NOP9,
NOS3, NOSIP, NOXA1, NOXO1, NPL, NPLOC4, NPRL2, NPW, NR1D1, NR1H2, NR1H3, NR3C1, NR6A1, NRAS, NRF1, NSA2, NSD3, NSFL1C, NSL1, NSMCE2, NSRP1, NSUN2, NSUN4, NSUN5, NSUN6,
NT5C3A, NTAN1, NTHL1, NUBP2, NUCB1, NUCKS1, NUDCD1, NUDCD3, NUDT12, NUDT13, NUDT21, NUDT5, NUDT9, NUF2, NUMA1, NUP107, NUP153, NUP155, NUP205, NUP214, NUP35, NUP42, NUP43, NUP54, NUP85,
NUP88, NUS1, NUTF2, NVL, NXT1, NYAP1, OARD1, OAZ3, OCIAD1, ODAD3, ODR4, OGFOD1, OGFOD3, OPA1, OPHN1, ORC4, ORMDL3, OS9, OSBP2, OSBPL11, OSCAR, OSGEPL1, OST4, OTUD4, OTUD7B,
OVCA2, OXLD1, OXNAD1, OXSR1, PA2G4, PAAT, PABIR1, PABPC1, PACC1, PACRG, PAF1, PAFAH2, PAGR1, PAIP1, PAK1IP1, PAK2, PALB2, PAN2, PANK3, PANK4, PAPOLA, PAQR3, PARG, PARK7, PARL,
PARN, PARP2, PARP6, PARS2, PASK, PATL1, PAXBP1, PCBP2, PCED1A, PCGF6, PCID2, PCIF1, PCLAF, PCLO, PCM1, PCNP, PCNX3, PCNX4, PCSK7, PDAP1, PDCD10, PDCD6, PDCD6IP, PDCL3, PDE12,
PDE4DIP, PDE6D, PDF, PDIA5, PDIA6, PDSS1, PDSS2, PEAK1, PELI1, PEMT, PES1, PET100, PEX10, PEX12, PEX14, PEX26, PEX3, PFDN5, PFDN6, PFKFB2, PFKM, PGAM5, PGAP3, PGBD4, PGGT1B,
PGM2L1, PGS1, PHACTR4, PHAF1, PHB1, PHB2, PHF12, PHF13, PHF20L1, PHF23, PHF8, PHKA2, PHKB, PHLPP1, PHRF1, PI4KB, PIBF1, PICK1, PIDD1, PIERCE1, PIERCE2, PIGB, PIGBOS1, PIGC, PIGG,
PIGL, PIGT, PIGU, PIGV, PIGW, PIH1D1, PIH1D2, PIK3C3, PIKFYVE, PIPOX, PKN2, PLA2G4B, PLA2G6, PLAA, PLD3, PLEKHA1, PLEKHA8, PLEKHB1, PLEKHM3, PLOD3, PLPP6, PLPP7, PMM2, PMPCA, PMPCB,
PNISR, PNKD, PNKP, PNPLA4, PNPLA6, POC1A, POC1B, POGLUT1, POGLUT2, POLA1, POLDIP2, POLE3, POLK, POLL, POLQ, POLR1B, POLR1C, POLR1G, POLR1H, POLR2C, POLR2E, POLR2H, POLR2K, POLR3A, POLR3B,
POLR3D, POLR3E, POLR3F, POLRMT, POM121, POM121C, POMGNT2, POMT2, POP1, PPAN, PPCDC, PPEF1, PPIB, PPIG, PPIH, PPIL2, PPIL3, PPIL4, PPIP5K2, PPME1, PPOX, PPP1R11, PPP1R12B, PPP1R12C, PPP1R13L,
PPP1R14B, PPP1R37, PPP1R7, PPP1R8, PPP2R2D, PPP2R3C, PPP2R5B, PPP2R5E, PPP3CC, PPP4R3A, PPP4R3B, PPP6C, PPRC1, PRAF2, PRCC, PRDM4, PRELID3A, PRICKLE4, PRIM1, PRKAB1, PRKAB2, PRKCI, PRKCSH, PRKD3, PRKN,
PRKRIP1, PRMT5, PRMT6, PRMT7, PROKR1, PRORP, PROSER1, PROSER3, PRP4K, PRPF18, PRPF19, PRPF3, PRPF31, PRPF38B, PRPF4, PRPF40A, PRPF40B, PRPF6, PRPSAP1, PRR14, PRR14L, PRR3, PRRG2, PRSS27, PRUNE1,
PSCA, PSENEN, PSMA1, PSMA2, PSMA6, PSMB1, PSMB3, PSMB4, PSMB5, PSMB6, PSMB7, PSMC1, PSMC2, PSMC3, PSMC4, PSMC5, PSMD1, PSMD10, PSMD11, PSMD12, PSMD13, PSMD2, PSMD3, PSMD7, PSMD8,
PSMD9, PSME3, PSMF1, PSMG2, PSMG3, PSTK, PTAR1, PTBP1, PTCD1, PTCD3, PTDSS2, PTMA, PTPA, PTPN11, PTPN21, PTPN23, PTRH1, PTRHD1, PUF60, PUM3, PURB, PURG, PUS3, PYURF, QDPR,
QRSL1, QTRT1, QTRT2, R3HCC1, R3HCC1L, R3HDM1, RAB12, RAB18, RAB1A, RAB1B, RAB27A, RAB29, RAB2B, RAB30, RAB3C, RAB5A, RAB5C, RAB5IF, RAB6A, RAB7A, RAB8B, RABAC1, RABL2A, RABL3, RACGAP1,
RACK1, RAD1, RAD17, RAD18, RAD23A, RAD51, RAD51AP1, RAD51B, RAD52, RAD9A, RALA, RALBP1, RALGAPA2, RANBP1, RANBP10, RANBP2, RANGAP1, RARS1, RBBP5, RBBP9, RBL1, RBL2, RBM15B, RBM17, RBM19,
RBM25, RBM28, RBM3, RBM38, RBM39, RBM41, RBM45, RBM5, RBM6, RBM8A, RBSN, RCAN1, RCE1, RCHY1, RCN3, RDH10, RDH11, RDH14, RECQL5, RER1, RETSAT, REXO1, REXO2, REXO4, RFNG,
RFX1, RFXANK, RGP1, RGS5, RHOT1, RHOT2, RIC8A, RIC8B, RIDA, RIMOC1, RINT1, RLIG1, RMDN2, RMDN3, RNASEH1, RNASEH2A, RNASEH2C, RNF10, RNF111, RNF113A, RNF121, RNF123, RNF126, RNF166, RNF185,
RNF214, RNF220, RNF34, RNF4, RNF6, RNMT, RNPC3, ROMO1, RP9, RPA2, RPA3, RPAIN, RPAP1, RPF1, RPGRIP1L, RPH3AL, RPIA, RPL11, RPL12, RPL13, RPL14, RPL15, RPL17, RPL17-C18orf32, RPL18,
RPL18A, RPL19, RPL21, RPL22, RPL23, RPL23A, RPL26, RPL26L1, RPL27, RPL27A, RPL29, RPL31, RPL32, RPL34, RPL35A, RPL36, RPL37, RPL38, RPL4, RPL5, RPL6, RPL7, RPL7A, RPL7L1, RPL8,
RPLP0, RPLP2, RPN1, RPN2, RPP14, RPP21, RPP30, RPP40, RPRD1B, RPS10, RPS10-NUDT3, RPS11, RPS12, RPS13, RPS14, RPS15, RPS16, RPS17, RPS18, RPS19, RPS19BP1, RPS20, RPS21, RPS23, RPS25,
RPS26, RPS27, RPS27A, RPS28, RPS29, RPS3, RPS3A, RPS4X, RPS5, RPS6KB1, RPS6KB2, RPS6KC1, RPS7, RPTOR, RPUSD4, RRM1, RRN3, RRP15, RRP1B, RRP36, RRP8, RRS1, RSBN1, RSL24D1, RSRC1,
RTCB, RTEL1, RTEL1-TNFRSF6B, RTF2, RTN4IP1, RUBCN, RUFY2, RUSF1, RUVBL1, RWDD1, RXYLT1, S100PBP, SAAL1, SACK1H, SAMD12, SAMD4B, SAMM50, SAP130, SAP18, SAP30, SAP30BP, SAR1B, SARAF, SART1, SART3,
SASS6, SBNO1, SCAF1, SCAMP3, SCAMP4, SCAND3, SCLY, SCNM1, SCO1, SCRIB, SCRN3, SCYL3, SDAD1, SDCCAG8, SDF4, SDHAF2, SDHAF3, SDHB, SDHD, SDR39U1, SEC11A, SEC11C, SEC13, SEC14L1, SEC16B,
SEC22B, SEC24C, SEC61A1, SEC61B, SEC61G, SECISBP2, SECISBP2L, SEL1L, SELENOF, SELENOI, SELENOO, SEM1, SENP1, SENP5, SEPSECS, SEPTIN1, SEPTIN2, SEPTIN7, SEPTIN8, SERBP1, SERP1, SERPINI1, SERTAD3, SESN1, SESN2,
SETD1A, SETDB1, SETMAR, SF3A1, SF3A3, SF3B2, SF3B3, SF3B4, SF3B5, SF3B6, SFSWAP, SFXN5, SGF29, SGSM3, SH2B1, SH2D3A, SH2D6, SH2D7, SH3BGRL2, SH3BP5L, SHARPIN, SHLD1, SHLD3, SHMT2, SHOC2,
SHPK, SHPRH, SIKE1, SIPA1L3, SIRAL1, SIRT2, SIRT3, SIRT4, SIRT6, SKIC2, SKIC3, SKIL, SKP1, SKP2, SLC12A6, SLC15A4, SLC17A5, SLC19A1, SLC24A1, SLC25A19, SLC25A27, SLC25A32, SLC25A44, SLC25A53, SLC27A4,
SLC27A5, SLC30A6, SLC31A2, SLC33A1, SLC33A2, SLC35A1, SLC35B1, SLC35B4, SLC35E1, SLC35E3, SLC35H1, SLC37A3, SLC38A7, SLC38A9, SLC39A13, SLC39A3, SLC39A9, SLC44A1, SLC4A2, SLC5A6, SLC68A1, SLC7A6OS, SLC7A7, SLC9A1, SLC9D1,
SLF1, SLIRP, SLMAP, SLX4IP, SLX9, SMAD5, SMARCAD1, SMARCAL1, SMARCD1, SMARCD2, SMARCE1, SMC2, SMCR8, SMG5, SMG7, SMIM13, SMIM26, SMIM30, SMPD4, SMU1, SMUG1, SNAP47, SNAPC3, SNAPC4, SNAPC5,
SNAPIN, SND1, SNF8, SNIP1, SNRNP200, SNRNP27, SNRNP35, SNRPA1, SNRPB, SNRPB2, SNRPC, SNRPD1, SNRPD3, SNRPG, SNW1, SNX1, SNX11, SNX12, SNX14, SNX16, SNX17, SNX27, SNX3, SNX5, SNX8,
SOD2, SOS1, SOX6, SP140L, SP2, SP4, SPAST, SPATA2, SPC25, SPCS1, SPCS2, SPECC1, SPEF1, SPHK2, SPNS1, SPRYD4, SPSB3, SPTLC1, SPTY2D1, SRBD1, SRCAP, SRD5A1, SRFBP1, SRGAP3, SRM,
SRP19, SRP54, SRP72, SRP9, SRPRA, SRPRB, SRRD, SRRM2, SRRM5, SRRT, SRSF10, SRSF11, SRSF2, SSBP1, SSNA1, SSR2, SSR3, SSRP1, SSU72, ST13, ST3GAL2, ST7L, STAM, STAMBP, STARD10,
STARD3, STAT1, STAU1, STK10, STK25, STK40, STKLD1, STMN1, STMN3, STMP1, STOML1, STOML2, STRADB, STRIP1, STRN, STX10, STX16, STX16-NPEPL1, STX18, STX4, STX8, STYXL1, SUCLG1, SUCO, SUDS3,
SUGCT, SUGP1, SUGT1, SUMF1, SUPT4H1, SUPT5H, SUPV3L1, SURF4, SWT1, SYDE1, SYF2, SYMPK, SYNJ2BP, SYNJ2BP-COX16, SYNRG, SYS1, SYS1-DBNDD2, SZRD1, SZT2, TAB1, TAB2, TAB3, TACC3, TACO1, TAF10,
TAF11, TAF12, TAF13, TAF1B, TAF2, TAF3, TAF5L, TAF8, TAF9, TAFA2, TAFAZZIN, TAMM41, TANGO6, TARDBP, TATDN3, TBC1D14, TBC1D17, TBC1D19, TBC1D2, TBC1D22A, TBC1D22B, TBC1D2B, TBC1D31, TBC1D8, TBC1D8B,
TBCD, TBCK, TBL3, TBP, TBPL1, TBX6, TCEA1, TCEA2, TCEANC2, TCOF1, TCP1, TCP11L1, TCTN1, TDP2, TEDC1, TENT2, TEPSIN, TERF2, TERF2IP, TEX261, TFB2M, TFEB, TFIP11, TFPT, TGDS,
TGS1, THADA, THAP1, THAP11, THAP2, THAP4, THAP6, THAP7, THBS3, THBS4, THEM4, THG1L, THOC1, THOC2, THOC3, THOC5, THOC6, THRAP3, THTPA, THUMPD3, THYN1, TIAL1, TIGD1, TIGD4, TIGD5,
TIGD6, TIMM10, TIMM10B, TIMM13, TIMM17A, TIMM21, TIMM22, TIMM23, TIMM23B, TIMM29, TIMM44, TIMM8B, TIMM9, TIMMDC1, TIPRL, TJAP1, TJP3, TKFC, TLE4, TLN1, TLN2, TM9SF1, TM9SF4, TMA16, TMA7,
TMCO1, TMED10, TMED2, TMED5, TMED9, TMEM101, TMEM102, TMEM109, TMEM11, TMEM115, TMEM126A, TMEM127, TMEM128, TMEM129, TMEM131, TMEM147, TMEM150A, TMEM160, TMEM161A, TMEM167A, TMEM167B, TMEM168, TMEM17, TMEM175, TMEM179B,
TMEM183A, TMEM186, TMEM187, TMEM203, TMEM208, TMEM209, TMEM214, TMEM217, TMEM222, TMEM230, TMEM242, TMEM245, TMEM248, TMEM258, TMEM260, TMEM33, TMEM39A, TMEM41A, TMEM43, TMEM59, TMEM68, TMEM69, TMEM70, TMEM79, TMEM94,
TMEM9B, TMOD3, TMTC3, TMUB1, TMX2, TNFAIP1, TNKS, TNPO2, TNPO3, TNRC6A, TOE1, TOGARAM1, TOMM20, TOMM22, TOMM40, TOMM40L, TOMM5, TOMM6, TOP3A, TOP3B, TOR1A, TOR1AIP1, TOR1AIP2, TOR1B, TOR2A,
TOX4, TP53, TPGS1, TPGS2, TPR, TPRKB, TPX2, TRABD, TRAF7, TRAK2, TRAP1, TRAPPC10, TRAPPC13, TRAPPC2, TRAPPC2B, TRAPPC3, TRAPPC4, TRDMT1, TRIAP1, TRIM16, TRIM16L, TRIM2, TRIM23, TRIM4, TRIM41,
TRIM44, TRIP10, TRIP11, TRIP12, TRIP13, TRIP4, TRMT1, TRMT10A, TRMT10B, TRMT10C, TRMT13, TRMT1L, TRMT2A, TRMT44, TRMT6, TRMT61B, TRMU, TRPC4AP, TRUB1, TRUB2, TSACC, TSC1, TSC2, TSC22D2, TSEN15,
TSFM, TSG101, TSGA10, TSLIG2, TSLIG3B, TSN, TSNARE1, TSNAX, TSNAX-DISC1, TSNAXIP1, TSPAN10, TSR1, TSR2, TSR3, TSSC4, TSSK6, TSTD2, TTBK1, TTBK2, TTC1, TTC13, TTC14, TTC16, TTC17, TTC23,
TTC31, TTC33, TTC4, TTF1, TTI1, TTI2, TTLL1, TTLL11, TTLL12, TTLL4, TTLL5, TUBB, TUBD1, TUBGCP2, TUBGCP3, TUBGCP6, TUFM, TUSC2, TUT1, TUT7, TVP23B, TWNK, TXLNG, TXNDC12, TXNDC15,
TXNDC9, TXNL1, TXNL4A, TXNL4B, TYK2, TYW2, TYW3, TYW5, U2AF1L4, U2SURP, UBA1, UBA52, UBAC1, UBALD1, UBAP2, UBAP2L, UBC, UBE2D1, UBE2G1, UBE2G2, UBE2H, UBE2I, UBE2J2, UBE2N, UBE2Q1,
UBE2V1, UBE3B, UBE4A, UBL3, UBL5, UBL7, UBOX5, UBP1, UBQLN1, UBQLN4, UBR1, UBR2, UBR4, UBR7, UBXN1, UBXN4, UBXN6, UBXN8, UCK1, UCKL1, UEVLD, UFD1, UFM1, UFSP2, UGGT1,
ULK4, UMAD1, UMPS, UNC45A, UNC50, UNK, UPF2, UPF3B, UQCC1, UQCC4, UQCC6, UQCR10, UQCRH, URB2, URM1, UROD, USE1, USF1, USP14, USP15, USP16, USP19, USP20, USP30, USP31,
USP35, USP39, USP40, USP42, USP48, USPL1, UTP11, UTP23, UTP25, UTP3, UTP4, VAMP4, VAMP7, VAMP8, VAPA, VARS2, VASP, VCF2, VCPIP1, VDAC2, VEZT, VIPAS39, VIRMA, VKORC1, VMA12,
VMA21, VMA22, VMP1, VPS13B, VPS13D, VPS16, VPS25, VPS28, VPS33B, VPS35L, VPS37A, VPS41, VPS45, VPS4B, VPS50, VPS51, VPS52, VPS53, VPS54, VPS72, VPS9D1, VRK1, VRK3, VRTN, VTA1,
VTI1A, VTI1B, VWA8, WAPL, WARS1, WASF1, WASHC3, WASHC4, WASHC5, WBP2, WDCP, WDFY2, WDPCP, WDR11, WDR18, WDR24, WDR25, WDR31, WDR36, WDR37, WDR43, WDR45, WDR46, WDR53, WDR59,
WDR7, WDR70, WDR74, WDR75, WDR81, WDR83, WDR83OS, WDR87, WDR89, WDTC1, WHR1, WIPF2, WIZ, WNK1, WRAP53, WRAP73, WRN, WRNIP1, WTAP, WWOX, WWP2, XAB2, XPNPEP3, XPO4, XPO6,
XPO7, XPOT, XRCC4, XRCC5, XRN1, XRN2, XRRA1, XTBD1, YAE1, YARS1, YARS2, YBEY, YIPF2, YIPF3, YJU2, YKT6, YLPM1, YME1L1, YOD1, YTHDF1, YTHDF2, YWHAG, YY1AP1, ZBED6, ZBED8L,
ZBTB11, ZBTB17, ZBTB26, ZBTB40, ZBTB43, ZBTB45, ZBTB7A, ZC3H10, ZC3H11A, ZC3H13, ZC3H15, ZC3H18, ZC3H3, ZC3HC1, ZCCHC4, ZCCHC7, ZCCHC8, ZCCHC9, ZCWPW2, ZDHHC14, ZDHHC16, ZDHHC5, ZDHHC6, ZDHHC7, ZER1,
ZFAND2A, ZFC3H1, ZFHX2, ZFP1, ZFP14, ZFP2, ZFP37, ZFP62, ZFP90, ZFP91, ZFP91-CNTF, ZFPL1, ZFR, ZFX, ZFYVE1, ZFYVE19, ZFYVE26, ZFYVE28, ZGPAT, ZKSCAN1, ZKSCAN4, ZKSCAN5, ZKSCAN8, ZMAT2, ZMAT5,
ZMPSTE24, ZMYM6, ZNF10, ZNF112, ZNF12, ZNF133, ZNF134, ZNF140, ZNF143, ZNF146, ZNF148, ZNF155, ZNF16, ZNF165, ZNF169, ZNF17, ZNF174, ZNF175, ZNF180, ZNF181, ZNF184, ZNF185, ZNF189, ZNF2, ZNF200,
ZNF202, ZNF211, ZNF212, ZNF219, ZNF221, ZNF222, ZNF223, ZNF224, ZNF225, ZNF226, ZNF227, ZNF229, ZNF23, ZNF230, ZNF232, ZNF233, ZNF234, ZNF235, ZNF239, ZNF25, ZNF251, ZNF26, ZNF260, ZNF268, ZNF274,
ZNF276, ZNF277, ZNF283, ZNF284, ZNF286A, ZNF286B, ZNF30, ZNF300, ZNF302, ZNF304, ZNF317, ZNF32, ZNF320, ZNF324, ZNF324B, ZNF329, ZNF331, ZNF333, ZNF337, ZNF33A, ZNF341, ZNF343, ZNF345, ZNF35, ZNF350,
ZNF354A, ZNF354B, ZNF358, ZNF37A, ZNF383, ZNF384, ZNF391, ZNF394, ZNF398, ZNF407, ZNF408, ZNF410, ZNF416, ZNF417, ZNF419, ZNF420, ZNF425, ZNF426, ZNF432, ZNF436, ZNF444, ZNF446, ZNF449, ZNF45, ZNF451,
ZNF460, ZNF470, ZNF473, ZNF48, ZNF484, ZNF485, ZNF490, ZNF496, ZNF500, ZNF511, ZNF511-PRAP1, ZNF513, ZNF514, ZNF524, ZNF527, ZNF529, ZNF540, ZNF544, ZNF546, ZNF547, ZNF548, ZNF550, ZNF552, ZNF554, ZNF565,
ZNF566, ZNF567, ZNF571, ZNF572, ZNF573, ZNF576, ZNF580, ZNF581, ZNF584, ZNF585A, ZNF585B, ZNF586, ZNF587, ZNF587B, ZNF589, ZNF592, ZNF594, ZNF596, ZNF598, ZNF599, ZNF605, ZNF613, ZNF614, ZNF615, ZNF621,
ZNF623, ZNF624, ZNF628, ZNF646, ZNF655, ZNF658, ZNF668, ZNF684, ZNF688, ZNF689, ZNF691, ZNF696, ZNF697, ZNF7, ZNF707, ZNF71, ZNF717, ZNF721, ZNF74, ZNF740, ZNF747, ZNF749, ZNF75D, ZNF76, ZNF764,
ZNF768, ZNF770, ZNF772, ZNF774, ZNF776, ZNF778, ZNF780B, ZNF782, ZNF785, ZNF786, ZNF787, ZNF79, ZNF790, ZNF791, ZNF8, ZNF805, ZNF81, ZNF830, ZNF835, ZNF839, ZNF84, ZNF846, ZNF862, ZNF875, ZNF879,
ZNF891, ZNFX1, ZNHIT1, ZNHIT2, ZNHIT3, ZNHIT6, ZNRD2, ZRANB2, ZRANB3, ZSCAN12, ZSCAN18, ZSCAN2, ZSCAN20, ZSCAN22, ZSCAN25, ZSCAN32, ZSCAN5A, ZSCAN9, ZSWIM8, ZSWIM9, ZUP1, ZW10, ZZEF1
